Disease: neurofibromatosis type 1 due to NF1 mutation or intragenic deletion
Species: Homo sapiens
Database: GenCC gene-disease validity submissions
Identifier: MONDO:0018208

Genes (1):
- NF1 (neurofibromin 1): supportive (autosomal dominant, Orphanet) PMID:20301288
